vascular endothelial growth factor receptor binding
Macaca mulatta, Gene Ontology annotations

Binding to a vascular endothelial growth factor receptor.

Identifier: GO:0005172
Synonyms: VEGF receptor binding; VEGFR binding
Parent terms: is a cytokine receptor binding; is a growth factor receptor binding
Child terms with annotated genes: vascular endothelial growth factor receptor 1 binding (1); vascular endothelial growth factor receptor 2 binding (8); vascular endothelial growth factor receptor 3 binding (2)
Aspect: molecular function
Evidence codes: IBA biological aspect of ancestor; IEA electronic annotation

Genes annotated directly (4):
- PGF (placental growth factor): enables, IBA
- VEGFA (vascular endothelial growth factor A): enables, IBA; IEA
- VEGFB (vascular endothelial growth factor B): enables, IBA
- VEGFD (vascular endothelial growth factor D): enables, IBA; IEA

Further genes annotated to more specific terms (8):
VEGFC DAB2IP CADM4 ITGB3 PDCL3 CCDC88A GREM1 CDH5
